UBE2Q1 (Homo sapiens): relations recorded in MSigDB transcription factor motif sets

UBE2Q1 has its expression controlled by SMAD1; TCF3.